microRNA set: Lactb2
Species: Mus musculus
Database: miEAA, miRTarBase mature

microRNAs (7):
- mmu-miR-29a-3p
- mmu-miR-29b-3p
- mmu-miR-29c-3p
- mmu-miR-337-3p
- mmu-miR-338-3p
- mmu-miR-654-3p
- mmu-miR-767
